Phenotype: hyomandibula
Species: Danio rerio
Database: ZFIN single-gene phenotypes, by affected structure or process
Description: The hyomandibula is the large, dorsal-most member of the hyoid arch.  It begins ossifying in the dorsal edge of the hyosymplectic cartilage near the hyomandibular foramen (4.6 mm NL). Ossification spreads through the cartilage, and sheets of membrane bone form off the cartilage model anteriorly and posteriorly (6.6 mm). In the adult, the hyomandibula has cartilage-capped anterior and posterior articulating heads that meet the sphenotic-prootic fossa and the pterotic fossa, respectively, in synovial joints.  A posterior knob of bone develops, also capped in cartilage, and it forms a synovial joint with the opercle.
Identifier: ZFA:0000672
Synonyms: hyomandibular
Parent terms: is a endochondral bone; part of dorsal hyoid arch
Aspect: zebrafish anatomy

Genes whose perturbation gives this phenotype (22):
- panx3 (pannexin 3): (perichondral ossification decreased process quality) WT + MO1-panx3 + MO4-tp53 ZDB-PUB-150718-4
- wdr82 (WD repeat domain 82): (decreased size) wdr82<hi2914Tg/hi2914Tg> ZDB-PUB-060616-39
- pes1 (pescadillo ribosomal biogenesis factor 1): (decreased size) pes<hi2Tg/hi2Tg> ZDB-PUB-970207-3
- crtap (cartilage associated protein): (bone mineralization delayed) crtap<upv1/upv1> ZDB-PUB-200403-81
- bum: (decreased size) bum<tg413/tg413> ZDB-PUB-100202-20
- grem2b (gremlin 2, DAN family BMP antagonist b): (absent) WT + MO1-grem2b ZDB-PUB-111114-10
- shox (shox homeobox): (bone mineralization decreased process quality) WT + MO1-shox ZDB-PUB-141209-13
- brpf1 (bromodomain and PHD finger containing, 1): (decreased size) brpf1<t25114/t25114> ZDB-PUB-080515-4; (decreased size) brpf1<b943/b943> ZDB-PUB-080515-4; (aplastic) brpf1<t20002/t20002> ZDB-PUB-080515-4; 2 more
- foxl1 (forkhead box L1): (ossification decreased process quality) foxl1<nfl1/nfl1> (AB) ZDB-PUB-220728-10
- sox9b (SRY-box transcription factor 9b): (aplastic) WT + MO2-sox9b + MO3-sox9b ZDB-PUB-050209-1
- jag1b (jagged canonical Notch ligand 1b): (morphology) jag1b<b1105/b1105> ZDB-PUB-160409-4; (decreased size) jag1b<b1105/b1105> ZDB-PUB-160409-4
- foxc1a (forkhead box C1a): (decreased size) foxc1a<el543/el543> ZDB-PUB-180520-1
- pax9 (paired box 9): (bifurcated) AB + MO1-pax9 ZDB-PUB-111027-51; (decreased size) AB + MO1-pax9 ZDB-PUB-111027-51; (cylindrical) AB + MO1-pax9 ZDB-PUB-111027-51
- trpm7 (transient receptor potential cation channel, subfamily M, member 7): (ossified) trpm7<j124e1/j124e1> ZDB-PUB-050413-15
- sec61a1a (SEC61 translocon subunit alpha 1a): (decreased size) sec61a1a<hi2839bTg/hi2839bTg> ZDB-PUB-060616-39; (decreased size) sec61a1a<hi1058Tg/hi1058Tg> ZDB-PUB-060616-39
- nr2f5 (nuclear receptor subfamily 2, group F, member 5): (malformed) nr2f5<ci3000/ci3000> ZDB-PUB-221115-47
- sox9a (SRY-box transcription factor 9a): (aplastic) sox9a<hi1134Tg> ZDB-PUB-050209-1
- tgfb3 (transforming growth factor, beta 3): (ossified) SING + MO1-tgfb3 + MO2-tgfb3 ZDB-PUB-100427-5
- msmo1 (methylsterol monooxygenase 1): (condensed) msmo1<nu81/+>; msmo1<nu7/+> ZDB-PUB-200521-6; (deformed) msmo1<nu81/+>; msmo1<nu7/+> ZDB-PUB-200521-6; (condensed) msmo1<nu7/nu7> ZDB-PUB-200521-6; 1 more
- foxi1 (forkhead box i1): (hypoplastic) foxi1<hi3747Tg> ZDB-PUB-030425-24
- uxs1 (UDP-glucuronate decarboxylase 1): (absent) uxs1<w60/w60> ZDB-PUB-100317-28
- rspo3 (R-spondin 3): (osteoclast active) rspo3<zf3495/zf3495> ZDB-PUB-210314-3
